Relations of Homo sapiens MRPS7 in curated interaction databases, through Pathway Commons

MRPS7 interacts with AARS2 (BioGRID) [PMID 34079125]; ABT1 (BioGRID) [PMID 33961781]; ACAD9 (BioGRID) [PMID 32877691]; ACSF3 (BioGRID) [PMID 33961781]; ACTA2 (BioGRID) [PMID 22939629]; AK2 (BioGRID) [PMID 26344197]; ALYREF (IntAct/BioGRID) [PMID 30833792]; ANKRD28 (IntAct/BioGRID) [PMID 28514442]; APOBEC3D (BioGRID) [PMID 33961781]; ARHGAP20 (IntAct/BioGRID) [PMID 32203420]; ARHGAP36 (IntAct/BioGRID) [PMID 32203420]; ARHGAP39 (BioGRID) [PMID 32203420]; ARHGEF26 (BioGRID) [PMID 32203420]; ASF1B (IntAct/BioGRID) [PMID 17353931]; ATAD3A (IntAct) [PMID 22453275]; ATAD3B (IntAct) [PMID 22453275]; AUH (BioGRID) [PMID 32877691]; AURKAIP1 (IntAct/BioGRID) [PMID 28514442, 29568061, 32737313, 33961781]; AXL (IntAct/BioGRID) [PMID 31980649]; BAP1 (BioGRID) [PMID 35446349]; C1QBP (BioGRID) [PMID 22904065, 32877691]; C8orf82 (BioGRID) [PMID 32877691]; CALU (IntAct/BioGRID) [PMID 28514442, 33961781]; CAND1 (IntAct/BioGRID) [PMID 21145461]; CBX6 (BioGRID) [PMID 33961781].
MRPS7 interacts with CCDC140 (BioGRID) [PMID 33961781]; CCDC59 (BioGRID) [PMID 33961781]; CCDC90B (BioGRID) [PMID 32877691]; CCNF (BioGRID) [PMID 33729478]; CDC14B (BioGRID) [PMID 27432908]; CDK5RAP3 (IntAct/BioGRID) [PMID 28514442]; CELF1 (BioGRID) [PMID 29395067]; CEP57 (BioGRID) [PMID 23443559]; CEP76 (BioGRID) [PMID 23443559]; CGAS (BioGRID) [PMID 30471916]; CHCHD1 (IntAct/BioGRID) [PMID 32737313, 32877691]; CLPB (BioGRID) [PMID 32877691]; CLPP (BioGRID) [PMID 31056398, 32628020]; COQ8B (BioGRID) [PMID 33961781]; COX15 (BioGRID) [PMID 32877691]; COX8A (BioGRID) [PMID 34079125]; CRYZ (BioGRID) [PMID 32877691]; CS (BioGRID) [PMID 32877691, 34079125]; CTBP1 (BioGRID) [PMID 33961781]; CTBP2 (IntAct/BioGRID) [PMID 28514442]; CTCF (BioGRID) [PMID 35271311]; CUL3 (IntAct/BioGRID) [PMID 21145461]; CYP24A1 (BioGRID) [PMID 33961781]; DAP3 (IntAct/BioGRID) [PMID 32737313, 33961781]; DAZL (BioGRID) [PMID 29395067].
MRPS7 interacts with DDRGK1 (BioGRID) [PMID 32807901]; DDX28 (BioGRID) [PMID 32877691]; DDX39B (BioGRID) [PMID 35271311]; DHX30 (BioGRID) [PMID 32877691]; DNA2 (BioGRID) [PMID 33961781]; DNAJA3 (BioGRID) [PMID 33957083]; DNAJC15 (BioGRID) [PMID 33957083]; DNAJC19 (BioGRID) [PMID 33957083]; DNAJC21 (BioGRID) [PMID 33957083]; DNAJC28 (BioGRID) [PMID 33957083]; DNAJC30 (BioGRID) [PMID 33957083]; DNAJC4 (BioGRID) [PMID 33957083]; DUSP11 (BioGRID) [PMID 27432908]; DUSP14 (BioGRID) [PMID 28675297]; E4F1 (IntAct/BioGRID) [PMID 28514442, 33961781]; EEF1A1 (BioGRID) [PMID 22939629]; EFTUD2 (BioGRID) [PMID 28515276]; ELAVL1 (BioGRID) [PMID 29395067]; ERAL1 (BioGRID) [PMID 33961781]; ESR1 (IntAct/BioGRID) [PMID 31527615]; EXD2 (BioGRID) [PMID 32877691]; FAM120A (BioGRID) [PMID 33961781]; FASTKD2 (BioGRID) [PMID 32877691]; FASTKD3 (BioGRID) [PMID 32877691]; FASTKD5 (BioGRID) [PMID 32877691].
MRPS7 interacts with FAU (BioGRID) [PMID 33961781]; FBL (IntAct/BioGRID) [PMID 29568061]; FBXW7 (BioGRID) [PMID 33658012]; FEZ2 (IntAct/BioGRID) [PMID 28514442, 33961781]; FGF11 (BioGRID) [PMID 28027390]; FGF17 (BioGRID) [PMID 33961781]; FGFR1 (IntAct/BioGRID) [PMID 31980649]; FGFR3 (IntAct/BioGRID) [PMID 35384245]; FHIP2B (IntAct) [PMID 34882091]; FZR1 (BioGRID) [PMID 33306668]; GADD45GIP1 (IntAct) [PMID 32737313]; GATD3 (BioGRID) [PMID 32877691]; GFM1 (IntAct/BioGRID) [PMID 26344197, 32737313, 32877691]; GFM2 (BioGRID) [PMID 32877691]; GLI4 (BioGRID) [PMID 33961781]; GNL2 (BioGRID) [PMID 33961781]; GPC6 (IntAct/BioGRID) [PMID 28514442, 33961781]; GRB7 (IntAct/BioGRID) [PMID 31980649]; GRSF1 (BioGRID) [PMID 23473034, 29395067, 32877691]; GUF1 (IntAct/BioGRID) [PMID 28514442, 33961781]; H1-7 (BioGRID) [PMID 33961781]; H2AB2 (BioGRID) [PMID 33961781]; H2AB3 (BioGRID) [PMID 33961781]; H2AC11 (BioGRID) [PMID 33961781]; H2AC13 (BioGRID) [PMID 33961781].
MRPS7 interacts with H2AC15 (BioGRID) [PMID 33961781]; H2AC16 (BioGRID) [PMID 33961781]; H2AC17 (BioGRID) [PMID 33961781]; H2AX (BioGRID) [PMID 33961781]; H3C1 (IntAct/BioGRID) [PMID 29568061]; H3C10 (IntAct/BioGRID) [PMID 29568061]; H3C11 (IntAct/BioGRID) [PMID 29568061]; H3C12 (IntAct/BioGRID) [PMID 29568061]; H3C2 (IntAct/BioGRID) [PMID 29568061]; H3C3 (IntAct/BioGRID) [PMID 29568061]; H3C4 (IntAct/BioGRID) [PMID 29568061]; H3C6 (IntAct/BioGRID) [PMID 29568061]; H3C7 (IntAct/BioGRID) [PMID 29568061]; H3C8 (IntAct/BioGRID) [PMID 29568061]; HABP4 (BioGRID) [PMID 28695742]; HADHB (BioGRID) [PMID 24981860]; HARS2 (BioGRID) [PMID 33961781]; HECTD3 (BioGRID) [PMID 33961781]; HEXIM1 (BioGRID) [PMID 29845934]; HINT2 (BioGRID) [PMID 32877691]; HMGB1 (IntAct/BioGRID) [PMID 29721183]; HNF4A (BIND) [PMID 14988562]; HNRNPA1 (IntAct/BioGRID) [PMID 25324306, 26186194, 28514442, 33961781]; HNRNPA2B1 (BioGRID) [PMID 35271311]; HNRNPAB (BioGRID) [PMID 22939629].
MRPS7 interacts with HNRNPH1 (BioGRID) [PMID 35271311]; HSCB (BioGRID) [PMID 33957083]; HSPA9 (BioGRID) [PMID 33957083]; HSPD1 (IntAct/BioGRID) [PMID 29568061]; IDH3G (BioGRID) [PMID 33961781]; IFI30 (IntAct/BioGRID) [PMID 26186194, 28514442, 33961781]; IGF2BP1 (BioGRID) [PMID 29395067, 35271311]; IGF2BP2 (BioGRID) [PMID 29395067]; IMMP2L (IntAct/BioGRID) [PMID 31617661]; ITFG1 (BioGRID) [PMID 25437307]; JUN (IntAct) [PMID 25609649]; KLF12 (IntAct/BioGRID) [PMID 35140242]; KLF15 (IntAct/BioGRID) [PMID 35140242]; KLF16 (IntAct/BioGRID) [PMID 35140242]; KLF4 (IntAct/BioGRID) [PMID 35140242]; KLF8 (IntAct/BioGRID) [PMID 35140242]; KRR1 (BioGRID) [PMID 24981860]; L1TD1 (IntAct) [PMID 25702638]; LARP7 (BioGRID) [PMID 29845934]; LARS2 (BioGRID) [PMID 33961781]; LIN28A (BioGRID) [PMID 33961781]; LIN28B (BioGRID) [PMID 33961781]; LONP1 (BioGRID) [PMID 32877691]; LRPPRC (BioGRID) [PMID 32877691]; LRRK2 (IntAct) [PMID 31046837].
MRPS7 interacts with LSM14A (BioGRID) [PMID 35271311]; MAFB (BioGRID) [PMID 31822558]; MAGEA1 (IntAct/BioGRID) [PMID 26496610]; MAP4K3 (BioGRID) [PMID 32640226]; MAPRE1 (BioGRID) [PMID 35271311]; MAST1 (IntAct/BioGRID) [PMID 32707033]; MCAT (BioGRID) [PMID 33961781]; MCU (BioGRID) [PMID 32877691]; MCUB (BioGRID) [PMID 32877691]; MCUR1 (BioGRID) [PMID 32877691]; MDH2 (BioGRID) [PMID 32877691]; MEPCE (BioGRID) [PMID 29845934]; METTL15 (BioGRID) [PMID 32877691]; METTL17 (BioGRID) [PMID 32877691]; MEX3B (BioGRID) [PMID 29395067]; MGST3 (IntAct) [PMID 29568061]; MOB3C (BioGRID) [PMID 37536630]; MRM1 (BioGRID) [PMID 29568061]; MRM3 (BioGRID) [PMID 22939629]; MRPL1 (BioGRID) [PMID 22939629]; MRPL10 (IntAct) [PMID 32737313]; MRPL11 (IntAct/BioGRID) [PMID 32737313, 32877691]; MRPL12 (IntAct) [PMID 32737313]; MRPL13 (IntAct) [PMID 32737313]; MRPL14 (IntAct) [PMID 32737313].
MRPS7 interacts with MRPL15 (IntAct) [PMID 32737313]; MRPL16 (IntAct/BioGRID) [PMID 26344197, 32737313]; MRPL17 (IntAct) [PMID 32737313]; MRPL18 (BioGRID) [PMID 26344197]; MRPL19 (IntAct) [PMID 32737313]; MRPL2 (IntAct/BioGRID) [PMID 26344197, 32737313, 33961781]; MRPL20 (IntAct) [PMID 32737313]; MRPL21 (IntAct) [PMID 32737313]; MRPL23 (IntAct) [PMID 32737313]; MRPL24 (IntAct) [PMID 32737313]; MRPL27 (IntAct) [PMID 32737313]; MRPL28 (IntAct/BioGRID) [PMID 22939629, 32737313]; MRPL3 (IntAct) [PMID 32737313]; MRPL30 (IntAct) [PMID 32737313]; MRPL32 (IntAct) [PMID 32737313]; MRPL33 (IntAct) [PMID 32737313]; MRPL34 (IntAct) [PMID 32737313]; MRPL35 (IntAct) [PMID 32737313]; MRPL36 (IntAct) [PMID 32737313]; MRPL37 (IntAct) [PMID 32737313]; MRPL38 (IntAct) [PMID 32737313]; MRPL39 (IntAct) [PMID 32737313]; MRPL4 (IntAct) [PMID 32737313]; MRPL40 (IntAct) [PMID 32737313]; MRPL41 (IntAct) [PMID 32737313].
MRPS7 interacts with MRPL42 (IntAct) [PMID 32737313]; MRPL43 (IntAct) [PMID 32737313]; MRPL44 (IntAct) [PMID 32737313]; MRPL45 (IntAct) [PMID 32737313]; MRPL46 (IntAct) [PMID 32737313]; MRPL47 (IntAct) [PMID 32737313]; MRPL48 (IntAct) [PMID 32737313]; MRPL49 (IntAct) [PMID 32737313]; MRPL50 (IntAct) [PMID 32737313]; MRPL51 (IntAct) [PMID 32737313]; MRPL53 (IntAct) [PMID 32737313]; MRPL54 (IntAct/BioGRID) [PMID 22939629, 32737313]; MRPL55 (IntAct) [PMID 32737313]; MRPL57 (IntAct) [PMID 32737313]; MRPL58 (IntAct/BioGRID) [PMID 20186120, 32737313, 32877691]; MRPL9 (IntAct) [PMID 32737313]; MRPS10 (IntAct/BioGRID) [PMID 24981860, 32737313, 33961781]; MRPS11 (IntAct/BioGRID) [PMID 28514442, 32737313, 33961781]; MRPS12 (IntAct/BioGRID) [PMID 32737313, 32877691]; MRPS14 (IntAct/BioGRID) [PMID 24981860, 32737313, 33961781]; MRPS15 (IntAct/BioGRID) [PMID 28514442, 32737313, 33961781]; MRPS16 (IntAct) [PMID 32737313]; MRPS17 (IntAct/BioGRID) [PMID 32737313, 33961781]; MRPS18A (IntAct) [PMID 32737313]; MRPS18B (IntAct/BioGRID) [PMID 32737313, 33961781].
MRPS7 interacts with MRPS18C (IntAct/BioGRID) [PMID 32737313, 33961781]; MRPS2 (IntAct/BioGRID) [PMID 26186194, 28514442, 32737313, 33961781]; MRPS21 (IntAct) [PMID 32737313]; MRPS22 (IntAct) [PMID 32737313]; MRPS23 (IntAct/BioGRID) [PMID 32737313, 33961781]; MRPS24 (IntAct/BioGRID) [PMID 32737313, 33961781]; MRPS25 (IntAct/BioGRID) [PMID 22939629, 32737313, 33961781]; MRPS26 (IntAct/BioGRID) [PMID 32737313, 32877691, 33961781]; MRPS27 (IntAct/BioGRID) [PMID 28514442, 32737313, 33961781]; MRPS28 (IntAct) [PMID 32737313]; MRPS30 (IntAct) [PMID 32737313]; MRPS31 (IntAct/BioGRID) [PMID 26186194, 26344197, 28514442, 32737313, 33961781]; MRPS33 (IntAct/BioGRID) [PMID 32737313, 33961781]; MRPS34 (IntAct/BioGRID) [PMID 28514442, 32737313, 33961781]; MRPS35 (IntAct/BioGRID) [PMID 26344197, 32737313, 33961781]; MRPS5 (IntAct/BioGRID) [PMID 26186194, 32737313, 33961781]; MRPS6 (IntAct/BioGRID) [PMID 32737313, 33961781]; MRPS9 (IntAct/BioGRID) [PMID 22939629, 26344197, 32737313, 33961781]; MRRF (BioGRID) [PMID 32877691]; MTERF3 (BioGRID) [PMID 32877691]; MTFMT (BioGRID) [PMID 32877691]; MTG1 (BioGRID) [PMID 32877691]; MTG2 (BioGRID) [PMID 32877691]; MTIF2 (BioGRID) [PMID 32877691, 33961781]; MTIF3 (BioGRID) [PMID 32877691].
MRPS7 interacts with MTNAP1 (BioGRID) [PMID 32877691]; MTRES1 (BioGRID) [PMID 32877691]; MTRF1 (BioGRID) [PMID 32877691]; MTRF1L (BioGRID) [PMID 32877691]; MTRFR (BioGRID) [PMID 32877691]; MYC (BioGRID) [PMID 29467282, 35013218]; MYCN (BioGRID) [PMID 35013218]; NCL (BioGRID) [PMID 27049334]; NDUFB10 (BioGRID) [PMID 26344197]; NEIL1 (BioGRID) [PMID 33961781]; NFX1 (BioGRID) [PMID 31059266]; NGRN (BioGRID) [PMID 32877691]; NHLRC2 (BioGRID) [PMID 31594818]; NOP16 (BioGRID) [PMID 24981860]; NR2C2 (BioGRID) [PMID 30463901]; NR3C1 (BioGRID) [PMID 31182584]; NTRK1 (BioGRID) [PMID 25921289]; NXF1 (BioGRID) [PMID 29395067]; OTC (BioGRID) [PMID 32877691]; OTUB1 (IntAct) [PMID 26752685]; PARL (IntAct/BioGRID) [PMID 31617661]; PDHA1 (BioGRID) [PMID 34079125]; PDK1 (IntAct/BioGRID) [PMID 29568061]; PHB1 (BioGRID) [PMID 27025967]; PLEKHA4 (BioGRID) [PMID 31091453].
MRPS7 interacts with PLEKHG4B (BioGRID) [PMID 32203420]; PMPCA (BioGRID) [PMID 32877691]; PMPCB (BioGRID) [PMID 32877691]; POLR3A (BioGRID) [PMID 26344197]; PPAN (BioGRID) [PMID 33961781]; PPM1G (BioGRID) [PMID 35271311]; PRKN (BioGRID) [PMID 24244333, 35256949]; PRR3 (BioGRID) [PMID 33961781]; PSMA5 (BioGRID) [PMID 22939629]; PTCD1 (BioGRID) [PMID 33961781]; PTCD3 (IntAct) [PMID 32737313]; PTEN (BioGRID) [PMID 31685992]; PTPN3 (BioGRID) [PMID 28675297]; PTPRR (IntAct/BioGRID) [PMID 31980649]; PYHIN1 (BioGRID) [PMID 28077445]; RAD18 (BioGRID) [PMID 31076518]; RBM39 (BioGRID) [PMID 35271311]; RBM42 (IntAct/BioGRID) [PMID 28514442]; RBM47 (BioGRID) [PMID 33961781]; RBMS1 (BioGRID) [PMID 29395067]; RBMS2 (BioGRID) [PMID 33961781]; RCHY1 (BioGRID) [PMID 34091597]; RECQL4 (BioGRID) [PMID 29229926]; REPIN1 (BioGRID) [PMID 24981860]; REXO4 (BioGRID) [PMID 24981860].
MRPS7 interacts with RHOG (BioGRID) [PMID 31871319]; RIGI (BioGRID) [PMID 32513696]; RIOK1 (BioGRID) [PMID 21081503]; RMND1 (BioGRID) [PMID 32877691]; RNF2 (BioGRID) [PMID 24457600]; RPL10 (BioGRID) [PMID 33961781]; RPL11 (BioGRID) [PMID 26344197]; RPL13 (BioGRID) [PMID 33961781]; RPL17 (BioGRID) [PMID 26344197, 33961781]; RPL19 (BioGRID) [PMID 33961781]; RPL23A (BioGRID) [PMID 26344197]; RPL26 (BioGRID) [PMID 33961781]; RPL26L1 (BioGRID) [PMID 33961781]; RPL3 (BioGRID) [PMID 33961781]; RPL35 (BioGRID) [PMID 24981860, 33961781]; RPL36AL (BioGRID) [PMID 33961781]; RPL37 (BioGRID) [PMID 33961781]; RPL4 (BioGRID) [PMID 33961781]; RPL6 (BioGRID) [PMID 26186194, 33961781]; RPL7 (IntAct/BioGRID) [PMID 28514442, 33961781]; RPL7L1 (BioGRID) [PMID 24981860]; RPL8 (BioGRID) [PMID 26344197]; RPS15A (BioGRID) [PMID 26344197]; RPS6 (IntAct/BioGRID) [PMID 29568061, 33961781]; RPS8 (IntAct/BioGRID) [PMID 26186194, 28514442, 33961781].
MRPS7 interacts with RPS9 (BioGRID) [PMID 33961781]; RPSA2 (BioGRID) [PMID 33961781]; RPUSD3 (BioGRID) [PMID 32877691]; RPUSD4 (BioGRID) [PMID 32877691]; RRP1B (BioGRID) [PMID 24981860]; RRS1 (BioGRID) [PMID 33961781]; SERBP1 (BioGRID) [PMID 28695742]; SET (IntAct/BioGRID) [PMID 24981860]; SLIRP (BioGRID) [PMID 32877691]; SMURF1 (BioGRID) [PMID 34662580]; SMURF2 (BioGRID) [PMID 23973329]; SNRNP70 (IntAct/BioGRID) [PMID 28514442, 29802200, 33961781]; SOX15 (IntAct/BioGRID) [PMID 35140242]; SOX2 (BioGRID) [PMID 34732716]; SRC (IntAct/BioGRID) [PMID 31980649]; SRP14 (BioGRID) [PMID 33961781]; SRSF1 (BioGRID) [PMID 33961781]; SRSF3 (BioGRID) [PMID 33961781]; SRSF4 (BioGRID) [PMID 33961781]; SRSF5 (BioGRID) [PMID 33961781]; SRSF6 (BioGRID) [PMID 33961781]; SRSF7 (BioGRID) [PMID 33961781]; SSBP1 (IntAct/BioGRID) [PMID 22453275, 32877691]; SULF2 (BioGRID) [PMID 33961781]; SURF1 (BioGRID) [PMID 32877691].
MRPS7 interacts with SURF6 (BioGRID) [PMID 33961781]; TACO1 (BioGRID) [PMID 32877691]; TBRG4 (BioGRID) [PMID 32877691]; TCF7L2 (IntAct/BioGRID) [PMID 30833792]; TEFM (BioGRID) [PMID 32877691]; TFAM (IntAct/BioGRID) [PMID 22453275, 24981860, 32877691]; THAP3 (BioGRID) [PMID 33961781]; TLX1 (IntAct/BioGRID) [PMID 35140242]; TLX2 (IntAct/BioGRID) [PMID 35140242]; TMEM70 (BioGRID) [PMID 32877691]; TOM1L1 (IntAct/BioGRID) [PMID 28514442, 33961781]; TOP3B (BioGRID) [PMID 34709727]; TP53BP1 (IntAct/BioGRID) [PMID 28514442, 33961781]; TRA2A (IntAct/BioGRID) [PMID 26186194, 28514442, 33961781]; TRIM67 (BioGRID) [PMID 36215168]; TRMT10B (IntAct/BioGRID) [PMID 26186194, 28514442, 33961781]; TRMT61B (IntAct/BioGRID) [PMID 29568061]; TRUB2 (BioGRID) [PMID 32877691]; TSFM (BioGRID) [PMID 32877691]; TUBG1 (BioGRID) [PMID 23443559]; TUBGCP3 (BioGRID) [PMID 23443559]; TUBGCP4 (BioGRID) [PMID 23443559]; TUFM (BioGRID) [PMID 22939629, 26344197, 32877691]; TULP3 (BioGRID) [PMID 33187986]; UBC (BioGRID) [PMID 16196087].
MRPS7 interacts with UFL1 (BioGRID) [PMID 32807901]; USP15 (BioGRID) [PMID 33378683]; USP28 (IntAct/BioGRID) [PMID 28514442, 33961781]; UTP23 (BioGRID) [PMID 33961781]; VWA8 (BioGRID) [PMID 32877691]; WDR5 (BioGRID) [PMID 33022573]; WIPI1 (BioGRID) [PMID 33499712]; XRN2 (BioGRID) [PMID 29395067]; YBX1 (IntAct/BioGRID) [PMID 22118625, 33961781]; YBX2 (BioGRID) [PMID 33961781]; ZBTB2 (BioGRID) [PMID 33301849]; ZBTB24 (BioGRID) [PMID 24981860]; ZBTB47 (BioGRID) [PMID 33961781]; ZBTB48 (IntAct/BioGRID) [PMID 28514442, 33961781]; ZC3H3 (BioGRID) [PMID 33961781]; ZC3HAV1 (BioGRID) [PMID 29395067]; ZFC3H1 (IntAct/BioGRID) [PMID 28514442, 33961781]; ZKSCAN8 (BioGRID) [PMID 33961781]; ZNF133 (IntAct/BioGRID) [PMID 28514442, 33961781]; ZNF17 (BioGRID) [PMID 33961781]; ZNF2 (IntAct/BioGRID) [PMID 28514442, 33961781]; ZNF263 (BioGRID) [PMID 33961781]; ZNF331 (IntAct/BioGRID) [PMID 28514442, 33961781]; ZNF408 (IntAct/BioGRID) [PMID 28514442, 33961781]; ZNF460 (BioGRID) [PMID 33961781].
MRPS7 interacts with ZNF467 (BioGRID) [PMID 33961781]; ZNF485 (BioGRID) [PMID 33961781]; ZNF574 (BioGRID) [PMID 33961781]; ZNF707 (IntAct/BioGRID) [PMID 26186194, 28514442, 33961781]; ZRANB1 (BioGRID) [PMID 35944360]; ZUP1 (BioGRID) [PMID 29576527]; ZZEF1 (BioGRID) [PMID 33961781].
MRPS7 is in a complex with AURKAIP1 (IntAct) [PMID 14681455, 25838379, 26789594, 27023846]; CHCHD1 (IntAct) [PMID 14681455, 25838379, 26789594, 27023846]; DAP3 (IntAct/CORUM) [PMID 14681386, 14681455, 25838379, 26789594, 27023846]; KGD4 (CORUM) [PMID 14681386]; LACTB (CORUM) [PMID 14681386]; MRPL1 (CORUM) [PMID 14681386]; MRPL10 (CORUM) [PMID 14681386]; MRPL11 (CORUM) [PMID 14681386]; MRPL12 (CORUM) [PMID 14681386]; MRPL13 (CORUM) [PMID 14681386]; MRPL14 (CORUM) [PMID 14681386]; MRPL15 (CORUM) [PMID 14681386]; MRPL16 (CORUM) [PMID 14681386]; MRPL17 (CORUM) [PMID 14681386]; MRPL18 (CORUM) [PMID 14681386]; MRPL19 (CORUM) [PMID 14681386]; MRPL2 (CORUM) [PMID 14681386]; MRPL20 (CORUM) [PMID 14681386]; MRPL21 (CORUM) [PMID 14681386]; MRPL22 (CORUM) [PMID 14681386]; MRPL23 (CORUM) [PMID 14681386]; MRPL24 (CORUM) [PMID 14681386]; MRPL27 (CORUM) [PMID 14681386]; MRPL28 (CORUM) [PMID 14681386]; MRPL3 (CORUM) [PMID 14681386].
MRPS7 is in a complex with MRPL30 (CORUM) [PMID 14681386]; MRPL32 (CORUM) [PMID 14681386]; MRPL33 (CORUM) [PMID 14681386]; MRPL34 (CORUM) [PMID 14681386]; MRPL35 (CORUM) [PMID 14681386]; MRPL36 (CORUM) [PMID 14681386]; MRPL37 (CORUM) [PMID 14681386]; MRPL38 (CORUM) [PMID 14681386]; MRPL39 (CORUM) [PMID 14681386]; MRPL4 (CORUM) [PMID 14681386]; MRPL40 (CORUM) [PMID 14681386]; MRPL41 (CORUM) [PMID 14681386]; MRPL42 (CORUM) [PMID 14681386]; MRPL43 (CORUM) [PMID 14681386]; MRPL44 (CORUM) [PMID 14681386]; MRPL45 (CORUM) [PMID 14681386]; MRPL46 (CORUM) [PMID 14681386]; MRPL47 (CORUM) [PMID 14681386]; MRPL48 (CORUM) [PMID 14681386]; MRPL49 (CORUM) [PMID 14681386]; MRPL50 (CORUM) [PMID 14681386]; MRPL51 (CORUM) [PMID 14681386]; MRPL52 (CORUM) [PMID 14681386]; MRPL53 (CORUM) [PMID 14681386]; MRPL54 (CORUM) [PMID 14681386].
MRPS7 is in a complex with MRPL55 (CORUM) [PMID 14681386]; MRPL9 (CORUM) [PMID 14681386]; MRPS10 (IntAct/CORUM) [PMID 14681386, 14681455, 25838379, 26789594, 27023846]; MRPS11 (IntAct/CORUM) [PMID 14681386, 14681455, 25838379, 26789594, 27023846]; MRPS12 (IntAct/CORUM) [PMID 14681386, 14681455, 25838379, 26789594, 27023846]; MRPS14 (IntAct/CORUM) [PMID 14681386, 14681455, 25838379, 26789594, 27023846]; MRPS15 (IntAct/CORUM) [PMID 14681386, 14681455, 25838379, 26789594, 27023846]; MRPS16 (IntAct/CORUM) [PMID 14681386, 14681455, 25838379, 26789594, 27023846]; MRPS17 (IntAct/CORUM) [PMID 14681386, 14681455, 25838379, 26789594, 27023846]; MRPS18A (CORUM) [PMID 14681386]; MRPS18B (IntAct/CORUM) [PMID 14681386, 14681455, 25838379, 26789594, 27023846]; MRPS18C (IntAct/CORUM) [PMID 14681386, 14681455, 25838379, 26789594, 27023846]; MRPS2 (IntAct/CORUM) [PMID 14681386, 14681455, 25838379, 26789594, 27023846]; MRPS21 (IntAct/CORUM) [PMID 14681386, 14681455, 25838379, 26789594, 27023846]; MRPS22 (IntAct/CORUM) [PMID 14681386, 14681455, 25838379, 26789594, 27023846]; MRPS23 (IntAct/CORUM) [PMID 14681386, 14681455, 25838379, 26789594, 27023846]; MRPS24 (IntAct/CORUM) [PMID 14681386, 14681455, 25838379, 26789594, 27023846]; MRPS25 (IntAct/CORUM) [PMID 14681386, 14681455, 25838379, 26789594, 27023846]; MRPS26 (IntAct/CORUM) [PMID 14681386, 14681455, 25838379, 26789594, 27023846]; MRPS27 (IntAct/CORUM) [PMID 14681386, 14681455, 25838379, 26789594, 27023846]; MRPS28 (IntAct/CORUM) [PMID 14681386, 14681455, 25838379, 26789594, 27023846]; MRPS30 (CORUM) [PMID 14681386]; MRPS31 (IntAct/CORUM) [PMID 14681386, 14681455, 25838379, 26789594, 27023846]; MRPS33 (IntAct/CORUM) [PMID 14681386, 14681455, 25838379, 26789594, 27023846]; MRPS34 (IntAct/CORUM) [PMID 14681386, 14681455, 25838379, 26789594, 27023846].
MRPS7 is in a complex with MRPS35 (IntAct/CORUM) [PMID 14681386, 14681455, 25838379, 26789594, 27023846]; MRPS5 (IntAct/CORUM) [PMID 14681386, 14681455, 25838379, 26789594, 27023846]; MRPS6 (IntAct/CORUM) [PMID 14681386, 14681455, 25838379, 26789594, 27023846]; MRPS9 (IntAct/CORUM) [PMID 14681386, 14681455, 25838379, 26789594, 27023846]; PTCD3 (IntAct) [PMID 14681455, 25838379, 26789594, 27023846].